# REEP1

Organism: Homo sapiens
Source: miEAA, NPInter mature

microRNAs (8):
- hsa-miR-34a-3p
- hsa-miR-592
- hsa-miR-3126-3p
- hsa-miR-3128
- hsa-miR-608
- hsa-miR-196a-3p
- hsa-miR-3132
- hsa-miR-448
